heart trabecula morphogenesis
Homo sapiens, Harmonizome dataset GO Biological Process Annotations 2025

The process of shaping a trabecula in the heart. A trabecula is a small, often microscopic, tissue element in the form of a small beam, strut or rod, which generally has a mechanical function. Trabecula are usually but not necessarily, composed of dense collagenous tissue. (Gene Ontology, GO_0061384)

Link: http://amigo.geneontology.org/amigo/term/GO:0061384
Set type: biological process
Association: gene-biological process associations from curated gene annotations
Measurement: association by literature curation

Genes (21):
ADGRG6, BMP10, BMP5, BMP7, BMPR1A, DLL4, ENG, FKBP1A, FOXH1, HEY1, NACA, NOG, NOTCH1, NRG1, RBP4, RBPJ, S1PR1, TEK, TGFB2, TGFBR1, TGFBR3
